Organism: Mus musculus
Source: miEAA, Cellular miRNAome Highly expressed mature

microRNAs (11):
mmu-miR-127-3p, mmu-miR-92b-3p, mmu-miR-423-5p, mmu-let-7c-5p, mmu-let-7e-5p, mmu-miR-181a-5p, mmu-miR-423-3p, mmu-miR-125a-5p, mmu-miR-92a-3p, mmu-let-7b-5p, mmu-miR-28a-3p

microRNA set: Highly expressed in Pancreas epithelial like
